GO term: lanosterol synthase activity
Species: Canis lupus familiaris
Database: Gene Ontology annotations
Description: Catalysis of the reaction: (S)-2,3-epoxysqualene = lanosterol. This is a cyclization reaction that forms the sterol nucleus.
Identifier: GO:0000250
Synonyms: 2,3-epoxysqualene-lanosterol cyclase activity; OSC; oxidosqualene-lanosterol cyclase activity; oxidosqualene:lanosterol cyclase activity
Parent terms: is a oxidosqualene cyclase activity
Aspect: molecular function
Evidence codes: IBA biological aspect of ancestor; IEA electronic annotation

Genes annotated directly (1):
- LSS (lanosterol synthase): enables, IBA; IEA
